Organism: Homo sapiens
Source: miEAA, NPInter mature

microRNAs (30):
hsa-miR-1244, hsa-miR-1266-5p, hsa-miR-1270, hsa-miR-130a-3p, hsa-miR-130b-3p, hsa-miR-148a-3p, hsa-miR-148b-3p, hsa-miR-152-3p, hsa-miR-1915-3p, hsa-miR-199a-3p, hsa-miR-199b-3p, hsa-miR-203a-3p, hsa-miR-205-3p, hsa-miR-222-3p, hsa-miR-301a-3p, hsa-miR-301b-3p, hsa-miR-30a-3p, hsa-miR-30b-3p, hsa-miR-30c-1-3p, hsa-miR-30d-3p, hsa-miR-30e-3p, hsa-miR-3129-5p, hsa-miR-330-3p, hsa-miR-3666, hsa-miR-4295,
hsa-miR-454-3p, hsa-miR-518a-3p, hsa-miR-527, hsa-miR-620, hsa-miR-936

microRNA set: ITPK1
